# GO0005763 mitochondrial small ribosomal subunit

Organism: Homo sapiens
Source: miEAA, miRWalk GO mature

microRNAs (26):
- hsa-miR-197-3p
- hsa-miR-101-3p
- hsa-miR-92a-1-5p
- hsa-miR-99a-5p
- hsa-miR-26b-5p
- hsa-miR-24-3p
- hsa-miR-100-5p
- hsa-miR-16-5p
- hsa-miR-454-3p
- hsa-miR-423-3p
- hsa-miR-744-5p
- hsa-miR-186-5p
- hsa-miR-935
- hsa-let-7b-5p
- hsa-miR-124-3p
- hsa-miR-29b-3p
- hsa-miR-1226-3p
- hsa-miR-149-5p
- hsa-miR-484
- hsa-miR-615-3p
- hsa-miR-196b-5p
- hsa-miR-331-3p
- hsa-miR-15b-5p
- hsa-miR-34a-5p
- hsa-miR-193b-3p
- hsa-miR-30c-5p
